Organism: Homo sapiens
Source: Probes & Drugs

Targets (84):
- MARK2 (microtubule affinity regulating kinase 2): biochemical pActivity 6.8
- MKNK2 (MAPK interacting serine/threonine kinase 2): biochemical pActivity 5.4
- CLK2 (CDC like kinase 2): biochemical pActivity 8.5
- MAP4K2 (mitogen-activated protein kinase kinase kinase kinase 2): biochemical pActivity 7.6
- CAMK2B (calcium/calmodulin dependent protein kinase II beta): biochemical pActivity 7.0
- CAMK2G (calcium/calmodulin dependent protein kinase II gamma): biochemical pActivity 7.9
- GSK3A (glycogen synthase kinase 3 alpha): biochemical pActivity 6.9
- IRAK1 (interleukin 1 receptor associated kinase 1): biochemical pActivity 6.6
- JAK3 (Janus kinase 3): biochemical pActivity 6.5
- PHKG2 (phosphorylase kinase catalytic subunit gamma 2): biochemical pActivity 6.0
- PBK (PDZ binding kinase): biochemical pActivity 6.0
- CAMK2D (calcium/calmodulin dependent protein kinase II delta): biochemical pActivity 7.8
- DYRK4 (dual specificity tyrosine phosphorylation regulated kinase 4): biochemical pActivity 6.6
- PIM1 (Pim-1 proto-oncogene, serine/threonine kinase): biochemical pActivity 8.1
- IRAK4 (interleukin 1 receptor associated kinase 4): biochemical pActivity 6.1
- CDK1 (cyclin dependent kinase 1): biochemical pActivity 7.3
- ROCK1 (Rho associated coiled-coil containing protein kinase 1): biochemical pActivity 8.1
- PKN2 (protein kinase N2): biochemical pActivity 8.3
- KDR (kinase insert domain receptor): biochemical pActivity 5.4
- CHUK (component of inhibitor of nuclear factor kappa B kinase complex): biochemical pActivity 6.5
- FLT4 (fms related receptor tyrosine kinase 4): biochemical pActivity 5.8
- DCLK1 (doublecortin like kinase 1): biochemical pActivity 5.2
- MAP4K4 (mitogen-activated protein kinase kinase kinase kinase 4): biochemical pActivity 7.3
- MAPK9 (mitogen-activated protein kinase 9): biochemical pActivity 5.7
- AKT2 (AKT serine/threonine kinase 2): biochemical pActivity 9.3
- HIPK4 (homeodomain interacting protein kinase 4): biochemical pActivity 6.3
- CSNK1G3 (casein kinase 1 gamma 3): biochemical pActivity 7.0
- AXL (AXL receptor tyrosine kinase): biochemical pActivity 6.1
- SRPK1 (SRSF protein kinase 1): biochemical pActivity 5.9
- MINK1 (misshapen like kinase 1): biochemical pActivity 7.7
- MELK (maternal embryonic leucine zipper kinase): biochemical pActivity 6.5
- CDC42BPA (CDC42 binding protein kinase alpha): biochemical pActivity 7.3
- PRKCZ (protein kinase C zeta): biochemical pActivity 6.4
- STK17A (serine/threonine kinase 17a): biochemical pActivity 6.9
- CSNK1A1 (casein kinase 1 alpha 1): biochemical pActivity 5.6
- MAPK1 (mitogen-activated protein kinase 1): biochemical pActivity 6.5
- CDK5 (cyclin dependent kinase 5): biochemical pActivity 7.2
- GSK3B (glycogen synthase kinase 3 beta): biochemical pActivity 8.0
- NTRK3 (neurotrophic receptor tyrosine kinase 3): biochemical pActivity 6.2
- STK3 (serine/threonine kinase 3): biochemical pActivity 7.3
- FGFR1 (fibroblast growth factor receptor 1): biochemical pActivity 5.5
- PDPK1 (3-phosphoinositide dependent protein kinase 1): biochemical pActivity 5.8
- PRKG2 (protein kinase cGMP-dependent 2): biochemical pActivity 6.3
- CSNK1G2 (casein kinase 1 gamma 2): biochemical pActivity 6.2
- MAP4K5 (mitogen-activated protein kinase kinase kinase kinase 5): biochemical pActivity 7.2
- PIM3 (Pim-3 proto-oncogene, serine/threonine kinase): biochemical pActivity 8.0
- RPS6KA5 (ribosomal protein S6 kinase A5): biochemical pActivity 9.1
- MAPK8 (mitogen-activated protein kinase 8): biochemical pActivity 5.8
- CHEK2 (checkpoint kinase 2): biochemical pActivity 6.3
- PIM2 (Pim-2 proto-oncogene, serine/threonine kinase): biochemical pActivity 8.2
- CSNK1G1 (casein kinase 1 gamma 1): biochemical pActivity 7.4
- PRKAA1 (protein kinase AMP-activated catalytic subunit alpha 1): biochemical pActivity 6.8
- FLT3 (fms related receptor tyrosine kinase 3): biochemical pActivity 6.5
- PRKX (protein kinase cAMP-dependent X-linked catalytic subunit): biochemical pActivity 7.2
- HIPK2 (homeodomain interacting protein kinase 2): biochemical pActivity 7.1
- LIMK1 (LIM domain kinase 1): biochemical pActivity 6.1
- ROS1 (ROS proto-oncogene 1, receptor tyrosine kinase): biochemical pActivity 6.1
- PRKACA (protein kinase cAMP-activated catalytic subunit alpha): biochemical pActivity 8.3
- AKT3 (AKT serine/threonine kinase 3): biochemical pActivity 8.2
- CDK2 (cyclin dependent kinase 2): biochemical pActivity 7.3
- PRKG1 (protein kinase cGMP-dependent 1): biochemical pActivity 6.6
- NEK4 (NIMA related kinase 4): biochemical pActivity 6.0
- PRKD3 (protein kinase D3): biochemical pActivity 8.3
- ROCK2 (Rho associated coiled-coil containing protein kinase 2): biochemical pActivity 8.1
- DYRK3 (dual specificity tyrosine phosphorylation regulated kinase 3): biochemical pActivity 6.1
- AKT1 (AKT serine/threonine kinase 1): biochemical pActivity 9.8
- CSNK1D (casein kinase 1 delta): biochemical pActivity 6.5
- PRKCG (protein kinase C gamma): biochemical pActivity 8.1
- LYN (LYN proto-oncogene, Src family tyrosine kinase): biochemical pActivity 5.8
- AURKB (aurora kinase B): biochemical pActivity 6.2
- RPS6KA3 (ribosomal protein S6 kinase A3): biochemical pActivity 8.1
- CDC7 (cell division cycle 7): biochemical pActivity 7.9
- PRKD2 (protein kinase D2): biochemical pActivity 7.5
- MAPK13 (mitogen-activated protein kinase 13): biochemical pActivity 5.8
- MAPKAPK2 (MAPK activated protein kinase 2): biochemical pActivity 5.6
- MAPK12 (mitogen-activated protein kinase 12): biochemical pActivity 6.0
- PAK1 (p21 (RAC1) activated kinase 1): biochemical pActivity 5.9
- INSR (insulin receptor): biochemical pActivity 5.4
- SGK2 (serum/glucocorticoid regulated kinase 2): biochemical pActivity 7.3
- DAPK3 (death associated protein kinase 3): biochemical pActivity 7.0
- BRSK1 (BR serine/threonine kinase 1): biochemical pActivity 5.4
- TSSK1B (testis specific serine kinase 1B): biochemical pActivity 6.3
- MARK3 (microtubule affinity regulating kinase 3): biochemical pActivity 6.4
- PAK4 (p21 (RAC1) activated kinase 4): biochemical pActivity 5.8

Compound: A-443654
